Transcription factor: ZNF708 (zinc finger protein 708)
Species: Homo sapiens
Database: ChEA3 tissue library, cervix
Content: genes co-expressed with the factor in samples of this tissue

Co-expressed genes (300):
TMEM50B, ZNF267, TANK, JMJD1C, FCAR, UBE2W, FCER1G, C9orf72, ARHGAP15, LY96, ITGAX, LAMTOR3, TLR2, AL592183.1, ADGRE3, PLEK, SERPINA1, PIK3AP1, CD48, PNPLA8, CASP1, SNAP23, LMNTD1, AQP9, CLEC7A,
ZNF599, BMPR1B, EVI2A, ANKRD12, RIT1, IGSF6, ZNF626, RNF13, CLEC4E, RP11-346I3.2, FCRL2, NR1I3, NMNAT1, RP11-382D8.5, TREM1, CATIP, CD53, LILRA2, AC016739.2, RP11-203F10.6, DPH3, ELOC, CYP4F8, FGR, BAZ2B,
ALOX5AP, ATG3, MANSC1, KCNJ2, MAN1C1, Z97634.3, SDCBP, OSER1, BNIP3P28, ETFBKMT, ING3, GMFG, NCF2, IL2RG, TBC1D7, S100A12, CCNH, TMEM35B, CYTIP, RASGEF1B, USP15, KCNJ15, BCL2L15, MARCO, PHACTR1,
FBXO6, AC090498.1, APOBEC3D, RAB8B, ZNG1B, CLEC4D, ARHGDIB, RP11-745O10.4, ZNF665, RP11-139K1.2, PTPRC, TET2, NEUROD2, CXCL14, RP11-570L14.1, TLE4, TFEC, EVI2B, EIF1B, GCA, TYROBP, NFKBID, S100A8, FAM74A4, CD163,
BCL2A1, CD300E, SHOC2, PTPRE, CTSS, FPR1, NPL, CTC-539A10.7, RP11-244J10.1, ZEB2, CLEC2B, CLEC12A, MRPS33, SINHCAFP3, COX17, AIF1, CTC-338M12.13, SDCCAG8, SENP7, EYA3, COX16, CWC25, RGS2, ST8SIA4, ZPR1,
KLRB1, CD28, ARSK, FPR3, LCP1, ATAD3C, CCR1, MYO9A, RPS18P12, QTMAN, C3AR1, MAFF, STK17B, CLEC5A, TMEM167A, IFNGR1, COMMD6, MTRNR2L3, CXCL5, LCMT2, LYN, HAMP, COXFA4L3, IAH1, SLA,
ARID4B, NEDD4L, SPP1, DGKB, ACSL1, AC069542.1, ACKR2, ADAMDEC1, HPSE, YPEL5, SLC9A4, HCLS1, ASAH1, NAMPTP1, AC073055.2, SLC25A21, TMEM130, CASP4, RP11-1348G14.1, ITK, SRGN, LPXN, KLHL6, NRBF2, GVINP1,
GPR65, BST1, CCDC82, APOC2, PLAUR, CTB-167G5.6, TNFAIP6, MMP10, CARD16, LIMS1, CRYZL1, RP11-16F15.2, SELENOK, HSD17B11, DNTTIP2, USP8, RP11-588L15.1, GPR84, AC012454.4, PILRA, SS18L2, CCNB3P1, AL513523.1, AL513523.2, HAVCR2,
MRPS18C, LILRB2, VPS29, LILRA6, PECAM1, LRRC69, CD58, ARFGAP3, DNAJC5B, FCHO2, RP11-730A19.5, ZNG1E, P2RX4, RP11-864N7.2, DOCK10, SCAPER, SELL, CSTA, GLRX, CAMK2B, FBXO33, NPC2, UBE2B, BIN2, GK,
NUMB, AC006386.1, AC012005.1, GTF2H5, TUT7, RPL21P126, AMZ2P1, MRPS36P1, MAFB, FGF23, CPQ, RAMAC, HLA-DMA, PPIL4, IL1B, MRPL33, SIGLEC10, ST3GAL6, LCP2, KGD4, CSF3R, RASGRP3, LYSET, PHF11, ZNF681,
RRN3P1, TNFRSF1B, NOP10, C3orf70, DISP2, RP11-44F14.1, LILRB5, SPINK1, CKLF, APOC1, ZNF701, NMI, TRIM13, MMP12, SGK3, FXN, KMO, FYB1, TTC32, RP11-693N9.2, VSIG4, RNF141, MILR1, CAPZA2, LILRA3,
FCGR1BP, FDXACB1, CHURC1-FNTB, RASSF2, FCGR3A, ENTPD1, MEFV, FTH1P10, MS4A6A, CCL3, TTC7B, RSBN1L, CD3D, P2RX7, CLVS1, FERMT3, CCL22, IRAG2, SAMSN1, FPR2, HTR7P1, GRM6, CLEC4A, RP11-48B14.1, PLBD1
